GO term: regulation of tRNA methylation
Species: Rattus norvegicus
Database: Gene Ontology annotations
Description: Any process that modulates the frequency, rate or extent of the chemical reactions and pathways involving tRNA methylation.
Identifier: GO:0110002
Parent terms: is a regulation of tRNA processing
Regulates: regulates tRNA methylation
Aspect: biological process
Evidence codes: ISO sequence orthology

Genes annotated directly (1):
- Akt1 (AKT serine/threonine kinase 1): involved in, ISO
